Organism: Homo sapiens
Source: Harmonizome dataset DisGeNET Gene-Phenotype Associations
Set type: phenotype
Association: gene-phenotype associations curated from genetic association studies
Measurement: genetic association by data aggregation from genome-wide association and other genetic association studies

Genes (10):
EPAS1, TWIST2, CD2AP, HMOX1, PDK1, HSPA4, FLT1, EGLN1, EGLN3, VEGFA

Gene set: Altitude Sickness
Link: https://www.disgenet.org/browser/0/1/0/C0002351
